Gene set: HP_HEMATOCHEZIA
Species: Homo sapiens
Database: MSigDB 2026.2.Hs, Human Phenotype Ontology
Description: Hematochezia. The passage of fresh (red) blood per anus, usually in or with stools. Most rectal bleeding comes from the colon, rectum, or anus. [https://orcid.org/0000-0002-6410-0882]
Exact source: HP:0002573

Members (21):
- IFIH1 (interferon induced with helicase C domain 1)
- BMPR1A (bone morphogenetic protein receptor type 1A)
- ARPC5 (actin related protein 2/3 complex subunit 5)
- ARPC1B (actin related protein 2/3 complex subunit 1B)
- WAS (WASP actin nucleation promoting factor)
- F5 (coagulation factor V)
- TTC7A (tetratricopeptide repeat domain 7A)
- CYP7B1 (cytochrome P450 family 7 subfamily B member 1)
- ENG (endoglin)
- PLVAP (plasmalemma vesicle associated protein)
- IL10RA (interleukin 10 receptor subunit alpha)
- HPS1 (HPS1 biogenesis of lysosomal organelles complex 3 subunit 1)
- PTEN (phosphatase and tensin homolog)
- OAS2 (2'-5'-oligoadenylate synthetase 2)
- TAOK1 (TAO kinase 1)
- SHARPIN (SHANK associated RH domain interactor)
- SMAD4 (SMAD family member 4)
- AMACR (alpha-methylacyl-CoA racemase)
- GREM1 (gremlin 1, DAN family BMP antagonist)
- RBCK1 (RANBP2-type and C3HC4-type zinc finger containing 1)
- ACVRL1 (activin A receptor like type 1)
